Organism: Mus musculus
Source: Enrichr library MGI Mammalian Phenotype 2017
Set type: genes associated with a phenotype

Genes (47):
- Ccnb1ip1 (cyclin B1 interacting protein 1)
- Hmmr (hyaluronan mediated motility receptor (RHAMM))
- Pabpc1l (poly(A) binding protein, cytoplasmic 1-like)
- Ubb (ubiquitin B)
- Lhb (luteinizing hormone beta)
- Kitl (kit ligand)
- Lin28a (lin-28 homolog A)
- Wdr48 (WD repeat domain 48)
- Lepr (leptin receptor)
- Irs2 (insulin receptor substrate 2)
- Dnd1 (DND microRNA-mediated repression inhibitor 1)
- Tex12 (testis expressed 12)
- Msh5 (mutS homolog 5)
- Pepd (peptidase D)
- Trip13 (thyroid hormone receptor interactor 13)
- Trp73 (transformation related protein 73)
- Bmp15 (bone morphogenetic protein 15)
- Rad21l (RAD21-like (S. pombe))
- Smarcad1 (SNF2 related chromatin remodeling ATPase with DExD box 1)
- Fancc (Fanconi anemia, complementation group C)
- Sycp2l (synaptonemal complex protein 2-like)
- Meiob (meiosis specific with OB domains)
- Ybx2 (Y box protein 2)
- Dmc1 (DNA meiotic recombinase 1)
- Rspo1 (R-spondin 1)
- Cdk5rap2 (CDK5 regulatory subunit associated protein 2)
- Kif18a (kinesin family member 18A)
- Foxc1 (forkhead box C1)
- Mad2l2 (MAD2 mitotic arrest deficient-like 2)
- Mcm8 (minichromosome maintenance 8 homologous recombination repair factor)
- Zfx (zinc finger protein X-linked)
- Ube3a (ubiquitin protein ligase E3A)
- Tet1 (tet methylcytosine dioxygenase 1)
- Hsf2 (heat shock factor 2)
- Spo11 (SPO11 initiator of meiotic double stranded breaks)
- Prdm9 (PR domain containing 9)
- Cep63 (centrosomal protein 63)
- Exo1 (exonuclease 1)
- Adrm1 (adhesion regulating molecule 1 26S proteasome ubiquitin receptor)
- Figla (folliculogenesis specific basic helix-loop-helix)
- Usp1 (ubiquitin specific peptidase 1)
- Trim37 (tripartite motif-containing 37)
- Peg3 (paternally expressed 3)
- Mcm9 (minichromosome maintenance 9 homologous recombination repair factor)
- Ranbp9 (RAN binding protein 9)
- CCDC169-SOHLH2
- Nobox (NOBOX oogenesis homeobox)

Gene set: MP:0005431 decreased oocyte number
